Organism: Candida albicans SC5314
Source: Gene Ontology annotations
Aspect: biological process
Evidence codes: IMP mutant phenotype

Genes annotated directly (1):
- HOG1 (mitogen-activated protein kinase): acts upstream of or within, IMP PMID:16151209

Further genes annotated to more specific terms (16):
- CAALFM_C401090CA (uncharacterized protein)
- CAALFM_C504720CA (GTP cyclohydrolase I)
- CAALFM_CR08640CA (serine C-palmitoyltransferase)
- DES1 (Des1p)
- GPD1 (glycerol-3-phosphate dehydrogenase (NAD(+)))
- IFE1 (putative dehydrogenase)
- IFE2 (Ife2p)
- INO1 (inositol-3-phosphate synthase)
- IPK1 (inositol pentakisphosphate 2-kinase)
- IPK2 (inositol polyphosphate multikinase)
- KCS1 (inositol polyphosphate kinase)
- LCB2 (serine C-palmitoyltransferase)
- LCB4 (sphinganine kinase)
- PHHB (4a-hydroxytetrahydrobiopterin dehydratase)
- RHR2 (glycerol-1-phosphatase)
- VIP1

GO term: polyol biosynthetic process
The chemical reactions and pathways resulting in the formation of a polyol, any alcohol containing three or more hydroxyl groups attached to saturated carbon atoms.
Identifier: GO:0046173
Synonyms: polyhydric alcohol biosynthetic process; polyol anabolism; polyol biosynthesis; polyol formation; polyol synthesis
Parent terms: is a polyol metabolic process; is a alcohol biosynthetic process
Child terms with annotated genes: inositol biosynthetic process (1); alditol biosynthetic process (2); inositol phosphate biosynthetic process (4); diol biosynthetic process (9)
